ZNF736 (zinc finger protein 736)
Homo sapiens, ChEA3 tissue library, prostate

Content: genes co-expressed with the factor in samples of this tissue

Co-expressed genes (299):
ZNF680, ZNF254, LRBA, ZNF253, ZNF772, ZNF730, ZNF717, ZNF107, ZNF43, ZNF678, SVIP, RP11-255H23.2, CSMD1, NDUFS1, ZNF260, ZNF100, CLCN3, FZD3, PGGT1B, LUZP2, ALG10B, ALDH6A1, PANK3, EPM2AIP1, GTPBP10,
RBM12B, WDR72, ZNF91, NCOA2, ZNF93, ZNF148, MATR3, STEAP2, DSEL, ZBTB41, DDX6, ZNF737, ZNF595, OCLN, RPGRIP1L, SETD7, MYO6, DNAJB14, DENND11, ELMOD2, TMEM144, GLYATL1, CDC40, APPL1, PRKAA1,
EIF4B, PEX1, ARID2, SLC30A9, ETNK1, USP9Y, MIER3, ZNF676, RMND5A, PPP3CA, ZBTB10, ZNF606, AP1AR, TMEM170B, ZFP30, BLTP3B, ZNF92, AVL9, BROX, ANKRD28, TMEM168, ZNF681, ZNF780B, ZNF322, PCDHB8,
RBL2, MOB1B, MANEA, TTC21B, NAALADL2, DCP2, GASK1B, RRAGD, RAPGEF6, ZNF24, TRIM36, GULP1, NT5DC1, ZFYVE16, TNKS, PCDHGB1, TULP4, SCARB2, CPNE3, ZNF138, MMP16, CD164, LATS1, ZFP62, SH3RF1,
CDK14, POLI, MED23, PIGN, TBL1XR1, ZNF451, CAPN7, HACD3, GUSBP1, TRAPPC11, NSUN3, ARFGEF3, SESN1, RLIM, SEMA6A, GTF2I, ZNF726, NSD1, CMTM4, CCSAP, PCDHB11, PCDHB13, JAK2, ZNF780A, CEP97,
ZBTB37, TBC1D9, ZNF708, ATP6V1A, TMEM33, SENP7, SMCHD1, SUDS3, PCDHB18P, SLITRK3, ZNF491, BCOR, PLCB4, SLC35A5, ZNF682, CDC42SE2, WDFY3, ZDHHC21, NEK4, C2CD5, PMS2, USP46, ZNF441, XIAP, CFAP97,
LTN1, ZNF714, EPHA6, MRPL42, KIAA1143, PUS7L, MARVELD2, CBX5, DENND1B, GUSBP9, CLASP2, TP53INP1, FNIP1, NUFIP2, ARB2A, ATP7A, TOX3, SLC30A4, EFCAB11, LMBR1, MDM2, RIMS1, ZNF141, FOLH1, PCDHB2,
UBXN7, SMAD5, FBXL4, AKAP9, HDHD2, RELCH, ST7, ZNF28, METTL25, PREPL, ZNF721, LCORL, SPG11, ZGRF1, PRMT9, FAM234B, MCCC1, ZNF543, ZNF420, FBXL17, FAM20B, ZNF627, ZNF268, USF3, PCDHB5,
ZNF664, TMEM106B, SLC19A2, RO60, SSX2B, MCCC2, NCAM2, KRABD2, ZNF808, EAF1, ZFP28, TANC1, AIDA, ZNF320, THAP5, FBXO25, ZNF429, GPATCH2, ZNF525, GUCY1A2, TOP2B, TRPM7, ZNF675, FOXA1, SELENOI,
CEP70, ZNF654, SLCO5A1, SCAI, GSTCD, SMPDL3A, ATXN7L3B, ZNF256, TBC1D5, SPCS3, DUXAP9, MBTD1, FAM111B, LONP2, RRM2B, GALNT11, NADK2, UBXN2B, SSX6P, PLA2G12A, ZNF729, ZNF17, UFL1, RABL3, CDK19,
PBRM1, BICRAL, SNX13, ALG10, PTGR2, SMU1, MTX3, ZDHHC2, PPP1R9A, KAT6A, TRPS1, SENP6, ZNF529, ZNF492, CCDC186, CPEB4, MMUT, SLC25A30, MIA3, FAM185A, SP3, RBAK, SNX4, ZNF610, SCAF8,
NFXL1, PABPC5, ZNF582, REST, ZNF33B, AMD1, PDE10A, FANCF, BARD1, GAS2, SLC25A40, PRLR, PTCD2, ZNF542P, PCDHB15, JMY, ARFGEF1, RAB33B, SPOPL, BRWD1, TSPYL4, NUP43, MYRIP, SECISBP2L
